Disease: ankylosis
Species: Homo sapiens
Database: Alliance of Genome Resources disease annotations
Description: An arthropathy where there is a stiffness of a joint, the result of injury or disease. The rigidity may be complete or partial and may be due to inflammation of the tendinous or muscular structures outside the joint or of the tissues of the joint itself.
Identifier: DOID:227
Synonyms: ankyloses
Parent terms: is a arthropathy
Child terms with annotated genes: tarsal-carpal coalition syndrome (1); ankylosing spondylitis (29); Distal Symphalangism (2)
Evidence codes: IEA electronic annotation

Associated genes (1):
- RUNX2 (RUNX family transcription factor 2): marker via orthology, IEA based on Runx2 (Rno)

Further genes annotated to more specific terms (31):
ACE, ADIPOQ, ANO6, ASPN, CRP, CYP1A1, FCGR3A, GDF5, HLA-B, HLA-DQA1, HLA-DQB1, HLA-DRB1, IGFBP3, IL17A, IL23R, IL6, IRAK1, JAK2, KDM5A, MTHFR, NOG, PGF, PSMB9, PTGER4, TAP1,
TAP2, THBD, TLR4, TLR5, TNFRSF1B, VIP
